# NAA15

Organism: Homo sapiens
Source: miEAA, NPInter mature

microRNAs (65):
hsa-miR-1227-3p, hsa-miR-1228-3p, hsa-miR-1229-3p, hsa-miR-124-3p, hsa-miR-1256, hsa-miR-125b-2-3p, hsa-miR-1267, hsa-miR-128-3p, hsa-miR-1282, hsa-miR-130a-3p, hsa-miR-142-3p, hsa-miR-148a-3p, hsa-miR-148b-3p, hsa-miR-152-3p, hsa-miR-181b-5p, hsa-miR-181d-5p, hsa-miR-1825, hsa-miR-186-3p, hsa-miR-194-5p, hsa-miR-199a-3p, hsa-miR-199b-3p, hsa-miR-202-3p, hsa-miR-2113, hsa-miR-216a-3p, hsa-miR-218-1-3p,
hsa-miR-23a-3p, hsa-miR-23b-3p, hsa-miR-27a-3p, hsa-miR-27b-3p, hsa-miR-329-3p, hsa-miR-33a-3p, hsa-miR-33b-3p, hsa-miR-342-3p, hsa-miR-362-3p, hsa-miR-3681-3p, hsa-miR-4262, hsa-miR-4276, hsa-miR-4310, hsa-miR-4323, hsa-miR-4327, hsa-miR-4328, hsa-miR-454-3p, hsa-miR-488-3p, hsa-miR-499a-3p, hsa-miR-513b-5p, hsa-miR-544a, hsa-miR-548a-5p, hsa-miR-548b-3p, hsa-miR-548c-3p, hsa-miR-548d-3p,
hsa-miR-548h-5p, hsa-miR-548i, hsa-miR-548j-5p, hsa-miR-548k, hsa-miR-548l, hsa-miR-548n, hsa-miR-548s, hsa-miR-548w, hsa-miR-559, hsa-miR-580-3p, hsa-miR-582-3p, hsa-miR-599, hsa-miR-626, hsa-miR-633, hsa-miR-659-3p
